# histone deacetylase binding

Organism: Caenorhabditis elegans
Source: Gene Ontology annotations
Aspect: molecular function
Evidence codes: IBA biological aspect of ancestor; IEA electronic annotation; IPI physical interaction

Binding to histone deacetylase.

Genes annotated directly (9):
- F10E7.11 (ELM2 domain-containing protein): enables, IBA
- lin-40 (DIOX_N domain-containing protein;ELM2 domain-containing protein): enables, IBA
- lin-53 (putative histone-binding protein lin-53): enables, IPI with hda-1 PMID:9875852; IEA
- mef-2 (MEF2 transcription factor homolog): enables, IPI with hda-4 PMID:12054517; IBA
- mep-1 (MOG interacting and ectopic P-granules protein 1): enables, IPI with hda-1 PMID:12507426
- nasp-1 (Protein NASP homolog 1): enables, IPI with hda-1 PMID:17011494
- pop-1 (Protein pop-1): enables, IPI with hda-1 PMID:11742996
- T07F8.4 (ELM2 domain-containing protein): enables, IBA
- tra-4 (Zinc finger protein tra-4): enables, IPI with hda-1 PMID:17011494

Identifier: GO:0042826
Parent terms: is a enzyme binding
